Organism: Mus musculus
Source: Alliance of Genome Resources curated wild-type expression
Aspect: anatomical structure

Genes expressed here (27):
- Anxa8 (annexin A8): (TS23, RNA in situ)
- Atp1b1 (ATPase, Na+/K+ transporting, beta 1 polypeptide): (TS23, RNA in situ)
- Btc (betacellulin, epidermal growth factor family member): (TS23, RNA in situ)
- Cebpa (CCAAT/enhancer binding protein alpha): (TS23, RNA in situ)
- Col17a1 (collagen, type XVII, alpha 1): (TS21, RNA in situ)
- Cxcl14 (C-X-C motif chemokine ligand 14): (TS21, RNA in situ)
- Dsc3 (desmocollin 3): (TS21, RNA in situ)
- Dsg2 (desmoglein 2): (TS21, RNA in situ)
- Gata3 (GATA binding protein 3): (TS23, RNA in situ)
- Gja1 (gap junction protein, alpha 1): (TS21, RNA in situ)
- Hoxb13 (homeobox B13): (TS21, RNA in situ)
- Igfbp2 (insulin-like growth factor binding protein 2): (TS21, RNA in situ)
- Isl1 (ISL1 transcription factor, LIM/homeodomain): (TS23, RNA in situ)
- Kcnk1 (potassium channel, subfamily K, member 1): (TS23, RNA in situ)
- Krt15 (keratin 15): (TS21, RNA in situ)
- Meis1 (Meis homeobox 1): (TS23, RNA in situ)
- Mpzl2 (myelin protein zero-like 2): (TS23, RNA in situ)
- Nfib (nuclear factor I/B): (TS23, RNA in situ)
- Nr3c1 (nuclear receptor subfamily 3, group C, member 1): (TS23, RNA in situ)
- Pitx2 (paired-like homeodomain transcription factor 2): (TS23, RNA in situ)
- Scel (sciellin): (TS23, RNA in situ)
- Sostdc1 (sclerostin domain containing 1): (TS21, RNA in situ)
- Tfap2b (transcription factor AP-2 beta): (TS21, RNA in situ)
- Tjp2 (tight junction protein 2): (TS23, RNA in situ)
- Tspan12 (tetraspanin 12): (TS21, RNA in situ)
- Usf1 (upstream transcription factor 1): (TS23, RNA in situ)
- Wnt7a (WNT family member 7A): (TS21, RNA in situ)

Structure: skin of female preputial swelling
Identifier: EMAPA:30496
Parent terms: is a female reproductive system epithelium; part of preputial swelling of female
